Compound: lorcainide
Species: Homo sapiens
Database: DrugCentral

Targets (5):
- SCN1B (sodium voltage-gated channel beta subunit 1): ion channel
- SCN2B (sodium voltage-gated channel beta subunit 2): ion channel
- SCN3B (sodium voltage-gated channel beta subunit 3): ion channel
- SCN4B (sodium voltage-gated channel beta subunit 4): ion channel
- SCN5A (sodium voltage-gated channel alpha subunit 5): ion channel
